Organism: Schizosaccharomyces pombe
Source: PomBase single-locus phenotype annotations

Genes whose perturbation gives this phenotype (3):
- cay1 (cactin): cay1delta (deletion, reporter gene assay) PMID:36095128
- sde2 (splicing regulator Sde2): sde2delta (deletion, reporter gene assay) PMID:36095128; sde2(AAKGG) (amino_acid_mutation, Not assayed or wild type, reporter gene assay) PMID:36095128; sde2(GGMGG) (amino_acid_mutation, Not assayed or wild type, reporter gene assay) PMID:36095128
- tls1 (splicing factor Tls1): tls1delta (deletion, reporter gene assay) PMID:36095128

Phenotype: decreased splicing of introns with branch point-distant 3’-splice site
A cellular process phenotype observed in the vegetative growth phase of the life cycle in which mRNA splicing via the spliceosome is decreased for specific introns with longer than average (>21 bp) branch site to acceptor distance.
Identifier: FYPO:0008118
Synonyms: Inefficient excision of introns with branch point (BP)-distant 3’-splice site (ss)
Parent terms: is a decreased mRNA splicing, via spliceosome, intron-specific
